microRNA set: AC004447.2
Species: Homo sapiens
Database: miEAA, NPInter mature

microRNAs (27):
hsa-miR-1271-3p, hsa-miR-133b, hsa-miR-135b-5p, hsa-miR-142-3p, hsa-miR-143-3p, hsa-miR-149-3p, hsa-miR-152-3p, hsa-miR-182-3p, hsa-miR-193b-3p, hsa-miR-214-5p, hsa-miR-22-3p, hsa-miR-3064-3p, hsa-miR-326, hsa-miR-328-3p, hsa-miR-330-3p, hsa-miR-339-5p, hsa-miR-346, hsa-miR-371a-3p, hsa-miR-4770, hsa-miR-500b-5p, hsa-miR-6088, hsa-miR-6504-3p, hsa-miR-7-2-3p, hsa-miR-758-3p, hsa-miR-877-3p,
hsa-miR-9-5p, hsa-miR-96-5p
